Set: 4 iron, 4 sulfur cluster binding
Species: Homo sapiens
Database: Harmonizome dataset GO Molecular Function Annotations 2015
Description: Interacting selectively and non-covalently with a 4 iron, 4 sulfur (4Fe-4S) cluster; this cluster consists of four iron atoms, with the inorganic sulfur atoms found between the irons and acting as bridging ligands. (Gene Ontology, GO_0051539)
Link: http://amigo.geneontology.org/amigo/term/GO:0051539
Set type: molecular function

Genes (38):
- ERCC2 (ERCC excision repair 2, TFIIH core complex helicase subunit)
- ACO2 (aconitase 2)
- PRIM2 (DNA primase subunit 2)
- DNA2 (DNA replication helicase/nuclease 2)
- PPAT (phosphoribosyl pyrophosphate amidotransferase)
- POLD1 (DNA polymerase delta 1, catalytic subunit)
- MUTYH (mutY DNA glycosylase)
- REV3L (REV3 like, DNA directed polymerase zeta catalytic subunit)
- SDHB (succinate dehydrogenase complex iron sulfur subunit B)
- NDUFV1 (NADH:ubiquinone oxidoreductase core subunit V1)
- NUBPL (NUBP iron-sulfur cluster assembly factor, mitochondrial)
- CDK5RAP1 (CDK5RAP1 mitochondrial tRNA methylthiotransferase)
- RSAD1 (radical S-adenosyl methionine domain containing 1)
- NUBP1 (NUBP iron-sulfur cluster assembly factor 1, cytosolic)
- EXO5 (exonuclease 5)
- NFU1 (NFU1 iron-sulfur cluster scaffold)
- TYW1 (tRNA-yW synthesizing protein 1 homolog)
- NDUFS1 (NADH:ubiquinone oxidoreductase core subunit S1)
- IREB2 (iron responsive element binding protein 2)
- TYW1B (tRNA-yW synthesizing protein 1 homolog B)
- ACO1 (aconitase 1)
- RTEL1 (regulator of telomere elongation helicase 1)
- RSAD2 (radical S-adenosyl methionine domain containing 2)
- NDUFS7 (NADH:ubiquinone oxidoreductase core subunit S7)
- NDUFS8 (NADH:ubiquinone oxidoreductase core subunit S8)
- CDKAL1 (CDKAL1 threonylcarbamoyladenosine tRNA methylthiotransferase)
- NTHL1 (nth like DNA glycosylase 1)
- NDUFS2 (NADH:ubiquinone oxidoreductase core subunit S2)
- POLA1 (DNA polymerase alpha 1, catalytic subunit)
- BRIP1 (BRCA1 interacting DNA helicase 1)
- DPYD (dihydropyrimidine dehydrogenase)
- POLE (DNA polymerase epsilon, catalytic subunit)
- ETFDH (electron transfer flavoprotein dehydrogenase)
- LIAS (lipoic acid synthetase)
- CIAO3 (cytosolic iron-sulfur assembly component 3)
- MOCS1 (molybdenum cofactor synthesis 1)
- NUBP2 (NUBP iron-sulfur cluster assembly factor 2, cytosolic)
- DDX11 (DEAD/H-box helicase 11)
